Organism: Homo sapiens
Source: Harmonizome dataset Pathway Commons Protein-Protein Interactions
Set type: interacting protein
Association: protein-protein associations from low-throughput or high-throughput protein-protein interaction data
Measurement: association by data aggregation

Genes (19):
- ADRB2 (adrenoceptor beta 2)
- GNAI3 (G protein subunit alpha i3)
- UBC (ubiquitin C)
- GNRHR (gonadotropin releasing hormone receptor)
- GNAI2 (G protein subunit alpha i2)
- GNA11 (G protein subunit alpha 11)
- GNAZ (G protein subunit alpha z)
- PRKACA (protein kinase cAMP-activated catalytic subunit alpha)
- GNAI1 (G protein subunit alpha i1)
- ACP6 (acid phosphatase 6, lysophosphatidic)
- SAP18 (Sin3A associated protein 18)
- EIF6 (eukaryotic translation initiation factor 6)
- CALM1 (calmodulin 1)
- GNA15 (G protein subunit alpha 15)
- GNAQ (G protein subunit alpha q)
- ARF6 (ARF GTPase 6)
- APP (amyloid beta precursor protein)
- GNA14 (G protein subunit alpha 14)
- GNAO1 (G protein subunit alpha o1)

Gene list: RGS10
regulator of G-protein signaling 10. Regulator of G protein signaling (RGS) family members are regulatory molecules that act as GTPase activating proteins (GAPs) for G alpha subunits of heterotrimeric G proteins. RGS proteins are able to deactivate G protein subunits of the Gi alpha, Go alpha and Gq alpha subtypes. They drive G proteins into their inactive GDP-bound forms. Regulator of G protein signaling 10 belongs to this family. All RGS proteins share a conserved 120-amino acid sequence termed the RGS domain. This protein associates specifically with the activated forms of the two related G-protein subunits, G-alphai3 and G-alphaz but fails to interact with the structurally and functionally distinct G-alpha subunits. Regulator of G protein signaling 10 protein is localized in the nucleus. Two transcript variants encoding different isoforms have been found for this gene. [provided by RefSeq, Jul 2008] (NCBI Entrez Gene Database, 6001)
Link: http://www.ncbi.nlm.nih.gov/gene/6001
